Organism: Gallus gallus
Source: Gene Ontology annotations
Aspect: biological process
Evidence codes: IBA biological aspect of ancestor; IEA electronic annotation

Genes annotated directly (1):
- GK5: involved in, IBA

Genes annotated directly: involved in, IEA (9):
GDPD2 GDPD4 COQ3 COQ2 GPCPD1 TKFC ANGPTL3 GDE1 GDPD5

Further genes annotated to more specific terms (2):
- GOT1 (glutamic-oxaloacetic transaminase 1)
- PGP (phosphoglycolate phosphatase)

GO term: glycerol metabolic process
The chemical reactions and pathways involving glycerol, 1,2,3-propanetriol, a sweet, hygroscopic, viscous liquid, widely distributed in nature as a constituent of many lipids.
Identifier: GO:0006071
Synonyms: glycerol metabolism
Parent terms: is a carbohydrate metabolic process; is a polyol metabolic process
Child terms with annotated genes: glycerol biosynthetic process (2); glycerol catabolic process (1)
